MAP kinase activity
Sus scrofa, Gene Ontology annotations

Catalysis of the reaction: protein + ATP = protein phosphate + ADP. This reaction is the phosphorylation of proteins. Mitogen-activated protein kinase; a family of protein kinases that perform a crucial step in relaying signals from the plasma membrane to the nucleus. They are activated by a wide range of proliferation- or differentiation-inducing signals; activation is strong with agonists such as polypeptide growth factors and tumor-promoting phorbol esters, but weak (in most cell backgrounds) by stress stimuli.

Identifier: GO:0004707
Synonyms: ERK1; mitogen activated kinase activity
Parent terms: is a protein serine/threonine kinase activity
Child terms with annotated genes: JUN kinase activity (1)
Aspect: molecular function
Evidence codes: IEA electronic annotation

Genes annotated directly: enables, IEA (14):
- MAPK1 (mitogen-activated protein kinase 1)
- MAPK10 (mitogen-activated protein kinase 10)
- MAPK11 (mitogen-activated protein kinase 11)
- MAPK12 (mitogen-activated protein kinase 12)
- MAPK13 (mitogen-activated protein kinase 13)
- MAPK14 (mitogen-activated protein kinase 14)
- MAPK15 (mitogen-activated protein kinase 15)
- MAPK3 (mitogen-activated protein kinase 3)
- MAPK4 (mitogen-activated protein kinase 4)
- MAPK6 (mitogen-activated protein kinase 6)
- MAPK7 (mitogen-activated protein kinase 7)
- MAPK8 (mitogen-activated protein kinase 8)
- MAPK9 (mitogen-activated protein kinase 9)
- NLK (nemo like kinase)
